Glis3 (GLIS family zinc finger 3)
Mus musculus, ChIP-Atlas target genes

Method: ChIP-seq peaks within 1 kb of the transcription start site, averaged over public experiments; at most 1,000 genes are listed

Genes ranked by mean peak score (5):
Oasl1 Mtrnr2l7 Asmt Vmn2r4 Neurog3
